Organism: Xenopus laevis
Source: Gene Ontology annotations
Aspect: biological process
Evidence codes: ISS sequence or structural similarity

Genes annotated directly (1):
- ndnf.L (neuron-derived neurotrophic factor L homeolog): acts upstream of or within, ISS

GO term: gonadotrophin-releasing hormone neuronal migration to the hypothalamus
The directional movement of a gonadotrophin-releasing hormone producing neuron from the nasal placode to the hypothalamus.
Identifier: GO:0021828
Synonyms: gonadotropin-releasing hormone neuronal migration to the hypothalamus
Parent terms: is a neuron migration; is a hypothalamic tangential migration using cell-axon interactions; part of hypothalamus gonadotrophin-releasing hormone neuron development
